# ABCG5

Organism: Homo sapiens
Source: Harmonizome dataset Pathway Commons Protein-Protein Interactions
Set type: interacting protein
Association: protein-protein associations from low-throughput or high-throughput protein-protein interaction data
Measurement: association by data aggregation

ATP-binding cassette, sub-family G (WHITE), member 5. The protein encoded by this gene is a member of the superfamily of ATP-binding cassette (ABC) transporters. ABC proteins transport various molecules across extra- and intra-cellular membranes. ABC genes are divided into seven distinct subfamilies (ABC1, MDR/TAP, MRP, ALD, OABP, GCN20, White). This protein is a member of the White subfamily. The protein encoded by this gene functions as a half-transporter to limit intestinal absorption and promote biliary excretion of sterols. It is expressed in a tissue-specific manner in the liver, colon, and intestine. This gene is tandemly arrayed on chromosome 2, in a head-to-head orientation with family member ABCG8. Mutations in this gene may contribute to sterol accumulation and atheroschlerosis, and have been observed in patients with sitosterolemia. [provided by RefSeq, Jul 2008] (NCBI Entrez Gene Database, 64240)

Genes (4):
PIK3R1, NCK1, ABCG1, ABCG8

Link: http://www.ncbi.nlm.nih.gov/gene/64240
